# regulation of autophagy of mitochondrion (GO:1903146)

Organism: Drosophila melanogaster
Source: FlyEnrichr library GO Biological Process GeneRIF
Set type: genes linked to the term through PubMed papers that mention both

Genes (14):
- mTor (mechanistic Target of rapamycin)
- 192347
- foxo (forkhead box, sub-group O)
- Opa1 (Optic atrophy 1)
- park (parkin)
- ref(2)P (refractory to sigma P)
- Pink1 (PTEN-induced putative kinase 1)
- MCU (Mitochondrial calcium uniporter)
- Sesn (Sestrin)
- Raf (Raf oncogene)
- sesB (stress-sensitive B)
- Fer2 (48 related 2)
- DCP1 (Decapping protein 1)
- ewg (erect wing)
